S100A6 (Homo sapiens): relations recorded in curated interaction databases

S100A6 interacts with ABCF3 (BioGRID) [PMID 33961781]; ABHD11 (BioGRID) [PMID 33961781]; AGR2 (BioGRID) [PMID 30575818, 31436131]; AKAP10 (BioGRID) [PMID 33961781]; ANKHD1 (BioGRID) [PMID 33961781]; ANKRD17 (BioGRID) [PMID 33961781]; ANXA11 (BioGRID/HPRD) [PMID 10037139, 12601007]; ANXA2 (HPRD) [PMID 1999197]; AP3S2 (BioGRID) [PMID 33961781]; ASH2L (BioGRID) [PMID 23508102]; ATG2A (BioGRID) [PMID 33961781]; BCL2L12 (BioGRID) [PMID 33961781]; BMI1 (IntAct) [PMID 34316702]; BOD1 (BioGRID) [PMID 33961781]; BRD4 (BioGRID) [PMID 32416067]; BTRC (BioGRID) [PMID 36199071]; CACYBP (IntAct/BioGRID/HPRD) [PMID 12042313, 18803400, 22295074, 29534068, 31837246, 33961781]; CAND2 (BioGRID) [PMID 33961781]; CANX (IntAct/BioGRID) [PMID 29568061]; CCDC14 (BioGRID) [PMID 33961781]; CCDC28B (BioGRID) [PMID 33961781]; CCDC88A (BioGRID) [PMID 33961781]; CCND2 (BioGRID) [PMID 27371349]; CCZ1 (BioGRID) [PMID 33961781]; CCZ1B (BioGRID) [PMID 33961781].
S100A6 interacts with CD2BP2 (BioGRID) [PMID 22939629]; CD81 (IntAct) [PMID 32900848]; CDCA7L (BioGRID) [PMID 33961781]; CDK2 (BioGRID) [PMID 21319273]; CDK5RAP2 (BioGRID) [PMID 33961781]; CDR2 (BioGRID) [PMID 33961781]; CEP128 (BioGRID) [PMID 33961781]; CEP20 (IntAct/BioGRID) [PMID 28765046, 31837246]; CEP43 (IntAct/BioGRID) [PMID 28765046, 31837246]; CFTR (IntAct) [PMID 29924966]; CHCHD7 (IntAct/BioGRID) [PMID 28514442, 33961781]; CHMP4C (BioGRID) [PMID 31586073]; CKAP2 (BioGRID) [PMID 33961781]; CLCF1 (BioGRID) [PMID 34933172]; CLNS1A (BioGRID) [PMID 22939629]; CNTF (BioGRID) [PMID 34933172]; CTBP1 (IntAct) [PMID 31041561]; CTF1 (BioGRID) [PMID 33961781, 34933172]; CTU2 (BioGRID) [PMID 33961781]; CWC22 (BioGRID) [PMID 33961781]; DCPS (BioGRID) [PMID 29478914]; DENND1B (BioGRID) [PMID 33961781]; DHX36 (BioGRID) [PMID 22939629]; DIAPH2 (BioGRID) [PMID 33961781]; DNM3 (BioGRID) [PMID 33961781].
S100A6 interacts with DPH6 (BioGRID) [PMID 33961781]; DSN1 (BioGRID) [PMID 33961781]; DTYMK (BioGRID) [PMID 33961781]; ECHS1 (BioGRID) [PMID 35831314]; ECPAS (BioGRID) [PMID 33961781]; EFR3B (BioGRID) [PMID 33961781]; EPN1 (BioGRID) [PMID 33961781]; EPO (BioGRID) [PMID 35053268]; ERCC1 (BioGRID) [PMID 33961781]; EXOC1 (BioGRID) [PMID 33961781]; EXOC7 (BioGRID) [PMID 33961781]; EZH2 (BioGRID) [PMID 36517590]; FAM204A (BioGRID) [PMID 33961781]; FAM25A (BioGRID) [PMID 32296183]; FAM25C (IntAct/BioGRID) [PMID 32296183]; FAM25G (BioGRID) [PMID 32296183]; FKBP4 (IntAct/BioGRID) [PMID 20188096]; FMC1 (BioGRID) [PMID 33961781]; FOLR1 (BioGRID) [PMID 34185411]; GAPDH (HPRD) [PMID 1999197]; GEMIN5 (BioGRID) [PMID 33961781]; GFER (BioGRID) [PMID 33961781]; GFPT2 (BioGRID) [PMID 33961781]; GLE1 (BioGRID) [PMID 33961781]; GNG8 (BioGRID) [PMID 33961781].
S100A6 interacts with GNL3L (BioGRID) [PMID 33961781]; GPC1 (BioGRID) [PMID 27576135]; GRB2 (IntAct) [PMID 12577067]; GRIPAP1 (BioGRID) [PMID 33961781]; H3C1 (IntAct/BioGRID) [PMID 29568061]; H3C10 (IntAct/BioGRID) [PMID 29568061]; H3C11 (IntAct/BioGRID) [PMID 29568061]; H3C12 (IntAct/BioGRID) [PMID 29568061]; H3C2 (IntAct/BioGRID) [PMID 29568061]; H3C3 (IntAct/BioGRID) [PMID 29568061]; H3C4 (IntAct/BioGRID) [PMID 29568061]; H3C6 (IntAct/BioGRID) [PMID 29568061]; H3C7 (IntAct/BioGRID) [PMID 29568061]; H3C8 (IntAct/BioGRID) [PMID 29568061]; HAUS1 (BioGRID) [PMID 33961781]; HDAC6 (BioGRID) [PMID 35676659]; HEBP1 (BioGRID) [PMID 26344197]; HMG20B (BioGRID) [PMID 33961781]; HSF1 (BioGRID) [PMID 33961781]; HSF2 (BioGRID) [PMID 33961781]; HTRA4 (IntAct/BioGRID) [PMID 31470122]; IFNB1 (BioGRID) [PMID 33322098]; IL11 (BioGRID) [PMID 34933172]; INF2 (BioGRID) [PMID 33961781]; ING3 (BioGRID) [PMID 33961781].
S100A6 interacts with INPP1 (BioGRID) [PMID 33961781]; INTS5 (BioGRID) [PMID 33961781]; INTS6 (BioGRID) [PMID 33961781]; INTS6L (BioGRID) [PMID 33961781]; INTS8 (BioGRID) [PMID 33961781]; KATNAL1 (BioGRID) [PMID 33961781]; KDM1B (BioGRID) [PMID 33961781]; KIF18B (BioGRID) [PMID 33961781]; KLC2 (BioGRID) [PMID 33961781]; KPNA2 (IntAct) [PMID 20965181]; LIG1 (BioGRID) [PMID 33961781]; LONRF2 (BioGRID) [PMID 33961781]; MALT1 (BioGRID) [PMID 33961781]; MANBAL (IntAct/BioGRID) [PMID 28514442, 33961781]; MAPT (IntAct) [PMID 35063084]; MBD3 (BioGRID) [PMID 33961781]; MDM2 (IntAct/BioGRID) [PMID 20591429]; MIS12 (BioGRID) [PMID 33961781]; MKNK1 (IntAct) [PMID 31837246]; MOB4 (BioGRID) [PMID 33961781]; MYC (BioGRID) [PMID 35013218]; MYH9 (IntAct) [PMID 31837246]; NEDD1 (BioGRID) [PMID 33961781]; NELFB (BioGRID) [PMID 33961781]; NELFE (BioGRID) [PMID 33961781].
S100A6 interacts with NME1 (IntAct/BioGRID) [PMID 31980649]; NR2C2 (BioGRID) [PMID 30463901]; NUP214 (BioGRID) [PMID 22939629]; OFD1 (BioGRID) [PMID 28765046, 33961781]; OPA1 (BioGRID) [PMID 33961781]; OSBPL3 (BioGRID) [PMID 33961781]; PARP1 (BioGRID) [PMID 35013556]; PEBP1 (IntAct/BioGRID) [PMID 31980649]; PEX5 (IntAct/BioGRID) [PMID 25416956]; PEX6 (BioGRID) [PMID 33961781]; PHGDH (BioGRID) [PMID 33961781]; PHLPP1 (BioGRID) [PMID 33397691]; PI4KB (BioGRID) [PMID 33961781]; PKN3 (BioGRID) [PMID 33961781]; PPFIBP1 (BioGRID) [PMID 33961781]; PPID (BioGRID) [PMID 20188096]; PPTC7 (BioGRID) [PMID 33961781]; PRPSAP1 (BioGRID) [PMID 33961781]; PSMC3 (BioGRID) [PMID 33961781]; PSMC6 (BioGRID) [PMID 33961781]; PSMD9 (BioGRID) [PMID 33961781]; PTRHD1 (BioGRID) [PMID 33961781]; PUS7 (BioGRID) [PMID 33961781]; RAD17 (BioGRID) [PMID 33961781]; RAD51D (BioGRID) [PMID 33961781].
S100A6 interacts with RANBP2 (BioGRID) [PMID 33961781]; RANBP9 (BioGRID) [PMID 35833506]; RARS2 (BioGRID) [PMID 33961781]; RGPD5 (BioGRID) [PMID 33961781]; RGPD6 (BioGRID) [PMID 33961781]; RIBC1 (BioGRID) [PMID 33961781]; RIGI (BioGRID) [PMID 32513696]; RIPK1 (BioGRID) [PMID 33961781]; RMDN1 (BioGRID) [PMID 33961781]; RPRD1A (BioGRID) [PMID 33961781]; RPRD2 (BioGRID) [PMID 33961781]; RPS6KA1 (IntAct) [PMID 31837246]; S100A11 (IntAct) [PMID 10913138]; S100A4 (IntAct/BioGRID) [PMID 26496610]; S100B (BIND/IntAct/BioGRID/HPRD) [PMID 9925766, 10913138, 29997244]; SALL1 (BioGRID) [PMID 33961781]; SEC23A (BioGRID) [PMID 22939629]; SEC24A (BioGRID) [PMID 22939629]; SH3GL3 (IntAct/BioGRID) [PMID 31980649]; SHC1 (IntAct/BioGRID) [PMID 31980649]; SIKE1 (BioGRID) [PMID 33961781]; SKA1 (BioGRID) [PMID 33961781]; SLC8A1 (IntAct) [PMID 31837246]; SPAG1 (BioGRID) [PMID 33961781]; SPC24 (BioGRID) [PMID 33961781].
S100A6 interacts with SPC25 (BioGRID) [PMID 33961781]; SPICE1 (BioGRID) [PMID 33961781]; SQSTM1 (BioGRID) [PMID 33545068]; SSBP3 (IntAct/BioGRID) [PMID 30833792]; STAMBP (BioGRID) [PMID 33961781]; STK24 (BioGRID) [PMID 33961781]; STK26 (BioGRID) [PMID 33961781]; STUB1 (BioGRID) [PMID 23344957]; STX18 (BioGRID) [PMID 33961781]; STXBP2 (BioGRID) [PMID 33961781]; STXBP5 (BioGRID) [PMID 33961781]; SUGT1 (BioGRID/HPRD) [PMID 12746458]; SYMPK (BioGRID) [PMID 33961781]; TBC1D2B (IntAct/BioGRID) [PMID 28514442]; TBCD (BioGRID) [PMID 33961781]; TBK1 (BioGRID) [PMID 33961781]; TGFBRAP1 (BioGRID) [PMID 33961781]; TM9SF4 (IntAct/BioGRID) [PMID 26496610]; TNF (BioGRID) [PMID 27545878]; TOM1L2 (BioGRID) [PMID 22939629]; TOX2 (BioGRID) [PMID 33961781]; TP53 (IntAct/BioGRID) [PMID 20591429, 23796514, 31837246]; TRADD (BioGRID) [PMID 33961781]; TRAPPC5 (BioGRID) [PMID 33961781]; TRIM11 (BioGRID) [PMID 33961781].
S100A6 interacts with TRIM25 (BioGRID) [PMID 29117863]; TRIM67 (BioGRID) [PMID 36215168]; TRPM4 (IntAct) [PMID 31837246]; TTC19 (BioGRID) [PMID 33961781]; U2AF2 (BioGRID) [PMID 26641092]; UCP2 (BioGRID) [PMID 33961781]; UFL1 (BioGRID) [PMID 33961781]; UFM1 (IntAct/BioGRID) [PMID 28514442, 33961781]; UGP2 (BioGRID) [PMID 33961781]; UTP6 (BioGRID) [PMID 33961781]; VPS26A (BioGRID) [PMID 33961781]; VPS26B (BioGRID) [PMID 33961781]; VPS35 (BioGRID) [PMID 33961781]; VWA8 (BioGRID) [PMID 33961781]; WDHD1 (BioGRID) [PMID 33961781]; YEATS4 (IntAct/BioGRID) [PMID 26496610]; YWHAZ (IntAct) [PMID 15161933]; ZFP36L2 (BioGRID) [PMID 29449217]; ZNF821 (BioGRID) [PMID 33961781].